positive regulation of transcription by RNA polymerase II
Candida dubliniensis CD36, Gene Ontology annotations

Any process that activates or increases the frequency, rate or extent of transcription from an RNA polymerase II promoter.

Identifier: GO:0045944
Synonyms: activation of transcription from RNA polymerase II promoter; positive regulation of transcription from Pol II promoter; positive regulation of transcription from RNA polymerase II promoter; stimulation of transcription from RNA polymerase II promoter; up regulation of transcription from RNA polymerase II promoter; up-regulation of transcription from RNA polymerase II promoter
Parent terms: is a regulation of transcription by RNA polymerase II; is a positive regulation of DNA-templated transcription
Regulates: positively regulates transcription by RNA polymerase II
Child terms with annotated genes: positive regulation of transcription elongation by RNA polymerase II (2); positive regulation of transcription initiation by RNA polymerase II (3)
Aspect: biological process
Evidence codes: IEA electronic annotation; IGI genetic interaction; IMP mutant phenotype

Genes annotated directly (3):
- MRR1 (Mrr1p): acts upstream of or within, IGI with CGD:CAL0004753 PMID:18809934
- TLO1: acts upstream of or within, IMP PMID:25356803
- TLO2: acts upstream of or within, IMP PMID:25356803

Genes annotated directly: acts upstream of or within, IEA (16):
CAP1, CD36_03850, CD36_08050, CD36_12360, CD36_16910, CD36_25570, CD36_82230, CD36_86080, CD36_86140, CD36_86310, CDC5, CTF1, HAP31, SKN7, SNF1, SSN3

Further genes annotated to more specific terms (4):
- CD36_06280 (TFIIH complex serine/threonine-protein kinase subunit)
- CD36_40450 (chromatin-binding transcription coactivator)
- ESS1 (peptidylprolyl isomerase)
- TFG1 (transcription factor IIF subunit)
